SP9 (Sp9 transcription factor)
Homo sapiens, ChEA3 tissue library, prostate

Content: genes co-expressed with the factor in samples of this tissue

Co-expressed genes (300):
RPS21P1, OR2L5, NHLH1, FAM194C, MIX23P3, CCR9, SPMIP3, IQCF1, BTNL10P, LEFTY1, AC006994.3, RIIAD1, MTND5P24, RP11-136C24.3, BOLL, AC013264.1, GPA33, NTSR2, KB-1592A4.16, CYCSP10, RPSAP22, CTA-253N17.1, PHB1P11, SULT6B1, OR7E121P,
ECEL1P1, LRRC3B, SCN5A, RP11-548N1.1, LYZL4, GLULP6, RP11-107G24.3, PGAM1P4, AC068135.1, RP3-435K13.1, AC108032.1, RP11-277B15.1, SNRPFP4, AC110754.3, ABCG8, RP4-775D17.1, AC016717.1, AC092162.2, RPS29P6, MTCO3P17, MTCO1P54, AC104306.1, GHC-210E9.2, OR2M4, RP11-341N2.5,
MTND3P5, RPL23AP92, RP11-88L20.1, DYNLT3P2, AC007559.1, MTCO2P17, RP11-423F24.3, OSTCP2, AC009303.3, UQCRBP2, AC018867.1, RP11-393M18.5, AC098828.3, NRBF2P2, SLAMF6P1, CFAP141, SPATA45, AC074117.13, RPL5P7, RP11-6C10.1, OR2L3, AC074290.1, RP11-136C24.1, ATP6V0E1P2, AK2P2,
MTND4LP14, AC083855.5, RP11-537E18.1, PPP2R2DP1, DPPA3P1, PTGES3P2, AC114760.1, KRT18P17, UBBP2, RP5-1087E8.2, RP11-32P22.1, RP11-815I22.1, FDPSP1, NDUFA3P3, ADCY10, AC069154.4, PCED1CP, SETP9, CCR3, CTD-2342N23.2, MTCO2P16, RP11-466F5.4, AC066692.3, MTND6P24, HNRNPA1P47,
MTCO3P43, AGPS-DT, SEC13P1, NPM1P48, RP11-564A8.8, RP11-134C1.1, CTD-2272D18.2, AC093162.3, RPL23AP60, RP4-612B18.1, AC068042.1, KRT18P52, IL19, OR2L9P, MTATP6P16, MTATP6P17, SETP8, RP11-690I21.1, TMSB10P1, RPL34P6, MTND5P18, FUCA1P1, ASS1P2, RP11-68I18.2, RP11-27M5.1,
AC013399.3, TAF13P2, RP11-46A10.6, OR2T8, FAM228A, RP11-479F13.1, MTND3P17, AC073069.2, AC094019.4, RP11-173A6.2, OR2L1P, KCNH7, COX6CP14, AC017078.1, AC010150.1, AC005539.2, KRT18P39, SLC22A13, SAP18P3, OR7E28P, AC008171.1, C2orf66, RP5-926E3.1, RPS7P3, GMCL1P2,
AC009477.7, EEF1B2P7, FO538757.2, FOXE3, OR2AK2, MTATP6P26, AC073415.2, MTND5P35, RP11-466F5.3, RP11-415K20.1, RPS15AP12, UBE2FP1, RP5-1061H20.3, OR2T32P, SULT1C2P2, ARPC3P2, ICOS, MTND4P26, MYL6BP1, RP11-586E1.1, RP11-55K22.2, ENTR1P2, RGS18, FTH1P3, RP4-800M22.4,
AC073410.1, RP11-678L1.1, RP11-311B14.1, MTND3P2, LYG2, POLHP1, AC009336.19, RPL18AP7, ESPNL, PDCL3P6, MTND5P30, LCE5A, NHLH2, RP11-739N20.3, OR2L8, RDH8, RPL23AP36, AC064836.3, FCRL4, AC017083.2, RPL21P32, LIMS4, RPSAP18, AC092664.1, RP11-363I22.3,
VWC2L, ECEL1P2, SNX18P4, RP11-562I5.2, MTND5P21, RP11-488L18.6, RP11-365O16.5, CDKL4, LYARP1, AC007279.2, MTND5P14, AKR7A2P1, RP11-448G4.2, AC092641.2, HOXD4, RP11-267J23.1, AC109829.1, RP11-439E19.6, OR2L6P, KRT8P15, RPL21P33, AC105402.2, AC108463.2, RP11-395P16.1, SLC22A14,
NECAP1P2, NLRC4, NBPF5P, AC104058.1, RP11-565J7.1, HSD3BP2, NT5DC4, AC092798.2, CXCR2P1, RP11-760D2.13, RP11-426K3.1, TGIF2P1, AC007256.5, SEPTIN7P9, RP11-512G4.1, CPO, MTCO1P17, TPMTP2, PLGLA, PJVK, AC090945.1, GPR62, ADGRF3, KRABD1, AC105402.3,
RP11-291L19.1, MAP3K19, GPR55, BANF1P4, AC079248.1, GAPDHP20, PP2D1, POMC, RP11-488L18.3, RP11-353H3.1, HOXD3, RP11-421N8.1, RP11-203F10.6, CLK3P2, AC006994.1, CHCHD2P5, ADORA2BP1, RP11-349N19.2, SH2D1B, CIMIP6, KLHDC8A, EOMES, AC017079.4, RP4-631H13.4, C2orf76,
M1AP, GPR75-ASB3, LDHAP2, AC006461.2, IL18RAP, CLEC4F, RP13-1056D16.2, CTA-215D11.4, RP11-46A10.8, ASPRV1, RPL36AP13, CCR2, GS1-304P7.2, ZNG1B, NXPH2, STRADB, UBE2D3P2, RP5-935K16.2, EEF1A1P32, CHRNA1, OR2W3, AL132640.1, FTOP1, TMEM81, RPSAP12
